Organism: Rattus norvegicus
Source: Rat Genome Database disease ontology annotations
Evidence codes: ISO sequence orthology

Genes annotated directly (3):
- B2m (beta-2 microglobulin): ISO PMID:1402029
- Cd46 (CD46 molecule): ISO from CTD PMID:8402913
- Muc1 (mucin 1, cell surface associated): severity, ISO PMID:11802251

Further genes annotated to more specific terms (4):
- Ace (angiotensin I converting enzyme)
- Ifnl1 (interferon, lambda 1)
- Trem2 (triggering receptor expressed on myeloid cells 2)
- Tyrobp (transmembrane immune signaling adaptor Tyrobp)

Disease: measles
A viral infectious disease that results in infection located in skin, has material basis in Measles virus (Morbillivirus hominis), which is transmitted by contact with oronasal secretions, or semen of an infected person. The infection has symptom fever, has symptom cough, has symptom coryza, has symptom conjunctivitis, and has symptom maculopapular, erythematous rash.
Identifier: DOID:8622
Synonyms: morbilli; rubeola
Parent terms: is a Morbillivirus Infections
Child terms with annotated genes: subacute sclerosing panencephalitis (4)
